GO term: sour taste receptor activity
Species: Sus scrofa
Database: Gene Ontology annotations
Description: Combining with soluble sour compounds to initiate a change in cell activity. These receptors are responsible for the sense of sour taste.
Identifier: GO:0033040
Parent terms: is a taste receptor activity
Aspect: molecular function
Evidence codes: IEA electronic annotation

Genes annotated directly (1):
- PKD2L1 (polycystin 2 like 1, transient receptor potential cation channel): contributes to, IEA
